adenosine catabolic process
Xenopus laevis, Gene Ontology annotations

The chemical reactions and pathways resulting in the breakdown of adenosine, adenine riboside, a ribonucleoside found widely distributed in cells of every type as the free nucleoside and in combination in nucleic acids and various nucleoside coenzymes.

Identifier: GO:0006154
Synonyms: adenosine breakdown; adenosine catabolism; adenosine degradation
Parent terms: is a adenosine metabolic process; is a purine ribonucleoside catabolic process
Aspect: biological process
Evidence codes: IEA electronic annotation; ISS sequence or structural similarity

Genes annotated directly (3):
- ada.S (adenosine deaminase S homeolog): acts upstream of or within, ISS
- ada2.S (adenosine deaminase 2 S homeolog): acts upstream of or within, IEA
- ada2.L (adenosine deaminase 2 L homeolog): acts upstream of or within, IEA; ISS
